Curated Gene Ontology annotations of one organism
Evidence codes: ISS sequence or structural similarity

host cell cytoplasm (cellular component, GO:0030430)
- P07210 (Genome polyprotein): located in, ISS

host cell nucleus (cellular component, GO:0042025)
- P07210: located in, ISS

ribonucleoside triphosphate phosphatase activity (molecular function, GO:0017111)
- P07210: enables, ISS

positive stranded viral RNA replication (biological process, GO:0039690)
- P07210: involved in, ISS

symbiont-mediated activation of host autophagy (biological process, GO:0039520)
- P07210: involved in, ISS

symbiont-mediated suppression of host mRNA export from nucleus (biological process, GO:0039522)
- P07210: involved in, ISS

symbiont-mediated suppression of host translation initiation (biological process, GO:0039606)
- P07210: involved in, ISS

Organism: Human rhinovirus 89 ATCC VR-1199
